Organism: Danio rerio
Source: Gene Ontology annotations
Aspect: biological process
Evidence codes: IBA biological aspect of ancestor

Genes annotated directly (2):
- bsnb (bassoon (presynaptic cytomatrix protein) b): involved in, IBA
- pclob (piccolo presynaptic cytomatrix protein b): involved in, IBA

GO term: presynaptic active zone assembly
The aggregation, arrangement and bonding together of a set of components to form a presynaptic active zone. The presynaptic active zone is a specialized region of the plasma membrane and cell cortex of a presynaptic neuron; encompasses a region of the plasma membrane where synaptic vesicles dock and fuse, and a specialized cortical cytoskeletal matrix.
Identifier: GO:1904071
Synonyms: pre-synaptic active zone assembly; pre-synaptic active zone formation; presynaptic active zone formation
Parent terms: is a cellular component assembly; is a presynaptic active zone organization; part of presynapse assembly
